Organism: Homo sapiens
Source: Enrichr library DGIdb Drug Targets 2024
Set type: protein targets of a drug or compound
Resource: https://dgidb.org/

Genes (19):
- ARRB2 (arrestin beta 2)
- BDNF (brain derived neurotrophic factor)
- CYP1A2 (cytochrome P450 family 1 subfamily A member 2)
- CYP1B1 (cytochrome P450 family 1 subfamily B member 1)
- CYP2A7P1 (cytochrome P450 family 2 subfamily A member 7 pseudogene 1)
- CYP2C19 (cytochrome P450 family 2 subfamily C member 19)
- CYP2C9 (cytochrome P450 family 2 subfamily C member 9)
- HCN1 (hyperpolarization activated cyclic nucleotide gated potassium channel 1)
- HTR2C (5-hydroxytryptamine receptor 2C)
- ICA1 (islet cell autoantigen 1)
- OPRD1 (opioid receptor delta 1)
- OPRK1 (opioid receptor kappa 1)
- OPRM1 (opioid receptor mu 1)
- RFPL4B (ret finger protein like 4B)
- RGL4 (ral guanine nucleotide dissociation stimulator like 4)
- SEPTIN3 (septin 3)
- SLC6A2 (solute carrier family 6 member 2)
- SLC6A4 (solute carrier family 6 member 4)
- SULT1A3 (sulfotransferase family 1A member 3)

Gene list: TRAMADOL
